# hypopituitarism

Organism: Homo sapiens
Source: Harmonizome dataset DISEASES Text-mining Gene-Disease Association Evidence Scores
Set type: disease
Association: gene-disease associations from automated text-mining of biomedical literature
Measurement: association by text-mining

Diminution or cessation of secretion of one or more hormones from the anterior pituitary gland (including LH; FOLLICLE STIMULATING HORMONE; SOMATOTROPIN; and CORTICOTROPIN). This may result from surgical or radiation ablation, non-secretory PITUITARY NEOPLASMS, metastatic tumors, infarction, PITUITARY APOPLEXY, infiltrative or granulomatous processes, and other conditions.. A condition of diminution or cessation of secretion of one or more hormones from the anterior pituitary gland. This may result from surgical or radiation ablation, non-secretory pituitary neoplasms, metastatic tumors, infarction, pituitary apoplexy, infiltrative or granulomatous processes, and other conditions. (Experimental Factor Ontology, EFO_0001380)

Genes (110):
POMC, HESX1, PROP1, IGF1, LHX4, GHRH, TRH, POU1F1, LHX3, SOX3, PRL, GNRH1, AVP, INS, CRH, IGFBP3, SST, GCG, GH1, GLI2, TBX19, OTX2, SOX2, SCRT1, SULT2A1,
FRS3, SHBG, IGFBP1, HACL2, MNX1, UFC1, LEP, CRHBP, GHR, PITX2, HSD11B1, GFRA2, GHRL, TG, TLE2, ATP11C, SIX3, NPAT, SIX6, GHRHR, SERPINA7, BGLAP, PROKR2, PITX1, FOXRED1,
CSH1, H1-10, IGF2, ARNT2, NR0B1, CTLA4, SHH, CSH2, SLC16A1, CFC1, SUDS3, GNAI3, ADGRV1, REN, PROK2, CD68, THAP3, SLC9A7, GNAI2, NODAL, ARHGEF6, CHD7, SYP, ZIC3, SIM1,
TRHR, TSHB, HADH, ADM2, FOXH1, SEM1, APOB, AR, RPL22, B4GALT6, CYP21A2, PIDD1, GLI3, AFP, PNMA2, HSPA9, SATB2, ZIC2, ACAP3, TNNT1, SCG5, TCHH, MC2R, CFD, IRF6,
IGFBP6, AVPR2, ABCC8, WIPF2, KCNJ11, PRTN3, SLC25A16, GCK, LGALS3, IGFBP5
